Set: Pallor
Species: Homo sapiens
Database: Enrichr library DisGeNET
Set type: genes associated with a disease
Resource: https://www.disgenet.org

Genes (56):
- RPS26 (ribosomal protein S26)
- CLCN7 (Cl-/H+ antiporter 7)
- MMADHC (metabolism of cobalamin associated D)
- GATA1 (GATA binding protein 1)
- RPL18 (ribosomal protein L18)
- RPL35A (ribosomal protein L35a)
- HNF4A (hepatocyte nuclear factor 4 alpha)
- MYD88 (MYD88 innate immune signal transduction adaptor)
- ABCC8 (ATP binding cassette subfamily C member 8)
- MEN1 (menin 1)
- RPS28 (ribosomal protein S28)
- VPS13A (vacuolar protein sorting 13 homolog A)
- RPS24 (ribosomal protein S24)
- KLF1 (KLF transcription factor 1)
- TSR2 (TSR2 ribosome maturation factor)
- RPS7 (ribosomal protein S7)
- KCNQ2 (potassium voltage-gated channel subfamily Q member 2)
- SLC46A1 (solute carrier family 46 member 1)
- RPL27 (ribosomal protein L27)
- CDH23 (cadherin related 23)
- KCNJ11 (potassium inwardly rectifying channel subfamily J member 11)
- RPS19 (ribosomal protein S19)
- SLC4A1 (solute carrier family 4 member 1 (Diego blood group))
- RPL11 (ribosomal protein L11)
- RPL26 (ribosomal protein L26)
- AIP (AHR interacting HSP90 co-chaperone)
- RPS10 (ribosomal protein S10)
- FH (fumarate hydratase)
- RPL5 (ribosomal protein L5)
- ALAS2 (5'-aminolevulinate synthase 2)
- KLHL7 (kelch like family member 7)
- GATA2 (GATA binding protein 2)
- PUS1 (pseudouridine synthase 1)
- SNX10 (sorting nexin 10)
- RPS17 (ribosomal protein S17)
- HNF1A (HNF1 homeobox A)
- RPS29 (ribosomal protein S29)
- LRAT (lecithin retinol acyltransferase)
- RPL15 (ribosomal protein L15)
- STEAP3 (STEAP3 metalloreductase)
- CDIN1 (CDAN1 interacting nuclease 1)
- TMPRSS6 (transmembrane serine protease 6)
- UCP2 (uncoupling protein 2)
- DHFR (dihydrofolate reductase)
- POMGNT1 (protein O-linked mannose N-acetylglucosaminyltransferase 1 (beta 1,2-))
- HBG1 (hemoglobin subunit gamma 1)
- HBA1 (hemoglobin subunit alpha 1)
- RPL35 (ribosomal protein L35)
- TNFSF11 (TNF superfamily member 11)
- HBB (hemoglobin subunit beta)
- SLC19A2 (solute carrier family 19 member 2)
- HBG2 (hemoglobin subunit gamma 2)
- MMACHC (metabolism of cobalamin associated C)
- RPS27 (ribosomal protein S27)
- HBA2 (hemoglobin subunit alpha 2)
- TCIRG1 (T cell immune regulator 1, ATPase H+ transporting V0 subunit a3)
